# membrane protein proteolysis

Organism: Canis lupus familiaris
Source: Gene Ontology annotations
Aspect: biological process
Evidence codes: IBA biological aspect of ancestor; IEA electronic annotation

The proteolytic cleavage of a transmembrane protein leading to the release of its intracellular or ecto-domains.

Genes annotated directly: involved in, IEA (8):
AFG3L2, CLPP, CTSH, NAPSA, PARL, RHBDD1, SPPL2A, TMPRSS6

Genes annotated directly: involved in, IBA; IEA (4):
- HM13 (histocompatibility minor 13)
- SPPL2B (signal peptide peptidase like 2B)
- SPPL2C (signal peptide peptidase like 2C)
- SPPL3 (signal peptide peptidase like 3)

Further genes annotated to more specific terms (16):
- ADAM10 (ADAM metallopeptidase domain 10)
- ADAM17 (ADAM metallopeptidase domain 17)
- ADAM19 (ADAM metallopeptidase domain 19)
- ADAM9 (ADAM metallopeptidase domain 9)
- APH1A (aph-1 homolog A, gamma-secretase subunit)
- BACE1 (beta-secretase 1)
- BACE2 (beta-secretase 2)
- DAG1 (dystroglycan 1)
- ERAP1 (endoplasmic reticulum aminopeptidase 1)
- MBTPS2 (membrane bound transcription factor peptidase, site 2)
- MYH9 (myosin heavy chain 9)
- NCSTN (nicastrin)
- PSEN1 (presenilin 1)
- PSEN2 (presenilin 2)
- PSENEN (presenilin enhancer, gamma-secretase subunit)
- TGFB1 (transforming growth factor beta 1)

Identifier: GO:0033619
Parent terms: is a proteolysis
Child terms with annotated genes: membrane protein ectodomain proteolysis (15); membrane protein intracellular domain proteolysis (8)
